# PPP1R3B

Organism: Homo sapiens
Source: miEAA, miRTarBase mature

microRNAs (46):
hsa-miR-105-5p, hsa-miR-551b-5p, hsa-miR-1976, hsa-miR-4784, hsa-miR-1261, hsa-miR-4676-5p, hsa-miR-4762-3p, hsa-miR-519d-3p, hsa-miR-4662a-5p, hsa-miR-611, hsa-miR-640, hsa-miR-378a-5p, hsa-miR-335-5p, hsa-miR-6858-3p, hsa-miR-3150b-3p, hsa-miR-17-5p, hsa-miR-20b-5p, hsa-miR-6507-5p, hsa-miR-106b-5p, hsa-miR-3131, hsa-miR-575, hsa-miR-4266, hsa-miR-20a-5p, hsa-miR-6843-3p, hsa-miR-6821-3p,
hsa-miR-2392, hsa-miR-151b, hsa-miR-4328, hsa-miR-1250-3p, hsa-miR-1234-3p, hsa-miR-1193, hsa-miR-4791, hsa-miR-151a-5p, hsa-miR-1228-3p, hsa-miR-651-5p, hsa-miR-6848-3p, hsa-miR-7107-5p, hsa-miR-6747-3p, hsa-miR-6790-3p, hsa-miR-7853-5p, hsa-miR-124-3p, hsa-miR-4433b-3p, hsa-miR-6888-5p, hsa-miR-493-3p, hsa-miR-93-5p, hsa-miR-3201
